Organism: Mus musculus
Source: Enrichr library Allen Brain Atlas
Set type: genes expressed above or below the brain average in a brain structure
Resource: http://www.brain-map.org/

Up-regulated or higher (301):
Tspo, Mrgprx3-ps, Casp9, Gng5, C6ORF165, Crtc3, Sorbs3, Or2t1, CST9L, Tcf21, Lrp10, TP53BP2, Mmp14, Dnajc3, Atp7a, Rbp1, Ctla4, Tktl1, Tssk3, Hpdl, Adat2, Abhd4, Lvrn, Spg11, Tcp11x2,
Dtymk, Sgk2, Aldh3a1, Or13d1, ZNF454, CYP21A2, Mfrp, Myo1h, Bard1, Prpf4, Scarf1, Acvr2b, Fst, Tbc1d1, Mms19, Col9a3, Nhlh1, Heca, Prps1l1, Irf1, Tmem72, Fads2, Ppfibp2, Cd74, Slc24a5,
Frmpd1, Nfya, Cldn2, Mgmt, Alpl, Cd82, RNASET2, Trpv4, Plin4, Slain2, Abraxas2, Atp11a, Nme8, Rap2c, Hnf4a, Foxa2, Tmco5a, Nedd1, Miga1, Cysltr1, Fam110c, Adgra3, Ranbp10, Phpt1, Ccr9,
Wfikkn2, Kcne2, Il1rl2, Cdh17, Arpc1b, Slc16a9, Or6b1, Acadsb, Evi2b, Hoxd8, Cfap65, Cldn1, Mitd1, Ticam1, Ldaf1, Ptpn7, Rasip1, Pbxip1, Gja4, CYP4F22, Ckap2, Nwd1, Tlr1, Dram2, Naaa,
Vasn, Ccdc54, Or52d1, Hoxa9, Marchf3, Efemp1, Pate2, Ino80c, Ccr2, Ccdc146, Vcam1, Guca2a, Jpt2, Cmtm8, Elmo3, Pdk4, Ess2, S1pr4, Klhdc8b, Ephx1, Bgn, Abcc1, Cfap263, C8ORF74, Tada2a,
Cdh3, S1pr3, Fancm, LOC81691, Alpk1, Card9, Ssh1, Fndc3b, Timp3, Kl, Cblc, Heph, Ptprh, Caps2, Prrg3, Armc2, Chlsn, Ech1, Timm17a, Il6, Mmut, Stard6, Slc4a5, C7ORF62, Sod3,
Nell1, Zfp69, Bst1, Tbata, Stard13, Impg2, Reg4, Cab39l, Lypd3, Sfxn1, Trpm3, Ace, Zfp217, Crtap, Rtel1, Adcy7, ZNF274, Nyx, Atg16l2, Notch2, Dnajc19, Epcam, Cox18, Scx, Tssk2,
TAS2R10, Axl, Sumo3, Cyba, Lipk, Foxd1, Wbp4, Cst5, ZNF658, C5ar1, Snx8, Npat, Nemp2, Cpsf4, Mcoln3, Kank2, F9, Eif2a, Gpr119, Spast, Abca4, Clec12a, Ets1, Med4, Adam2,
Mmp2, Adamts1, Ccl20, Cnot2, Phldb2, Ggn, Acaa2, Chrac1, Eng, Brs3, Ubxn10, Anxa9, Dsg1a, Fgfrl1, Arl11, Pcolce, Xcr1, Tmem232, Ctnna1, Plk3, Rnase11, Mxra8, C17ORF97, Sh3bp5, Mgp,
Emp1, Id1, Bmx, C16ORF58, Hgd, Cd48, Morc4, Ccdc157, Pole2, Kdelr2, Kank3, DAZ2, Adgrf3, Mapk1ip1l, Cblif, Stxbp4, Pcf11, Ooep, C12ORF60, Slc22a14, Nphs2, Rps27l, Aqp5, Igfbp7, Wfdc2,
Fkbp9, Fzd2, Tmem95, Slc2a5, Steap4, Tlr2, Fbn1, ZNF764, C21ORF62, Col4a4, Unc13d, Adamtsl5, Cp, Sspo, Steap1, Folr1, Cdc25a, P2rx7, Ercc3, Tmem26, Svep1, Sema3b, C8ORF82, Enpp2, Fmo5,
Tie1, C1ORF228, Epas1, Fzd4, Tex12, Ndp, Zan, Enam, Fbxw8, Gm2a, Creb5, Tmem237, Cc2d1b, Otx2, Tax1bp3, Msx1, Eri1, Sfrp1, Lrp5, Clec4n, Loxl4, Pcgf5, Siglec1, Myl9, Cep70,
Gp1ba

Down-regulated or lower (300):
Wdfy3, Uqcrfs1, Enc1, E2f3, Ube2k, Krt71, Lyrm4, Copz1, Nsg1, Sub1, Cadm1, Cdh24, Selenow, Lss, Nxph1, ZNF780A, Uchl3, Armc9, Rnf34, Klhdc2, C19ORF66, Gria3, Tspan7, Lmod3, KIAA1467,
Prkar1b, Dbr1, Mapk8ip3, Got1, Pdpk1, Rere, Atp6v0a2, Snrpn, Cep170, Zic4, Cdh13, Syngr1, Eef1a2, Prrc2b, Grip1, Vgf, Erp44, Hs2st1, Ptprn, Taf4, Fry, Scn2a, ZNF286A, Cfdp1, Nsfl1c,
Rab11fip3, Ank3, Rtn1, Zdhhc17, Nin, Dohh, Ctns, Gabrb2, Rab2a, Cd34, Tmem179, Cxcl2, Sim2, P4htm, Zmym5, Etnk1, Eif3h, Atp13a2, Bex1, Dnajc6, Arrb2, Pacsin1, Syn2, Prkar1a, Celsr3,
Disp2, Smap1, Mtmr7, Cdh10, METTL2A, Dusp7, Man1b1, Ptprs, Fbxw4, Tafa5, Golm2, Ube2o, Cend1, Lrrtm2, Sox12, Cbln2, Cer1, Spryd3, Tmem201, Vamp5, Vps33a, Acin1, Ca8, Magee1, Usp43,
Syp, Prkce, Kidins220, Aimp1, Zdbf2, Usp30, Kpnb1, R3hdm2, Egln3, Tcea2, Eaf2, C1ORF74, St8sia3, Tubb3, Rasgrf2, Vstm2b, Polr3b, Gpr171, Hectd2, Rpl26, Chuk, Prkacb, Secisbp2, Donson, Slf2,
Trim44, Abr, Mttp, Prg3, Usp22, Ppp1r14c, Enoph1, Grb2, Zfyve16, Prok2, Ogfod1, Zc3h11a, Nudcd1, Zmynd11, Ip6k1, Mrpl50, Slc2a13, Kif13a, Dennd5b, Spats2l, Arl4c, Kat8, Hap1, Atxn10, Pja1,
Add2, Csmd3, Celf4, Rab31, KIAA1549L, Ppp1r1a, Sf3a3, Ttc14, Plpp2, Nudt11, Cacna2d1, Aatf, Tmem79, Ap3b2, Mrpl21, Prkca, Klc1, Morf4l1, Evl, Zcchc18, Trit1, Dhx9, Uhmk1, Lrrc7, Slc9a6,
Brd1, Brwd3, Cyfip2, Hp1bp3, Chd5, Ipo9, Pcsk1, Madd, Xiap, Gap43, Tlcd3b, Rps23, Noxa1, Fga, Olfm2, Dym, Or4q3, Mapk10, Fam120c, FAM127C, Smarca1, Tfe3, C3ORF14, Fstl5, Med12l,
Selenok, Ldb1, Matk, Snap47, Spock2, Noto, Fkbp3, Dnajc21, Zmym3, Ptp4a3, Grm7, Phka1, Eif2b2, Sgsm1, Idh3g, Slc33a2, Phyhipl, ZNF804B, Psd, Cacnb2, Ptpro, Mapt, Chd3, Tmem183a, Stmn2,
Ppp6r3, Pnma8b, Tpd52l2, Tceal6, Nicn1, Birc6, Rpl7a, ZNF3, Rpap3, Scn2b, Rab6a, Dcaf7, Ddx39b, Actr8, Serinc1, Map3k12, Adam15, Uba2, Fyb1, Ptchd1, Tmeff2, Cdc50a, Pcsk1n, Chfr, Specc1l,
Dus3l, Ttc1, Erc2, Cdh2, Pex6, Rab3gap1, Phf12, Dynlrb1, Bzw1, Pja2, Mecp2, Urm1, Rap1gap, Zfp93, Camk2b, Morf4l2, Syn1, Snx3, Akap11, Sdf4, LOC728392, Srsf3, Npdc1, Shc3, Kbtbd4,
Lbx1, Zfp512b, Ptdss1, Fancb, Prepl, Scg5, Nedd8, Cby3, Dap3, Nop56, Trmt1, Abhd12, Atxn1, Slc61a1, Retreg2, Gnao1, Lsm10, Aip, Il1rapl1, Pfkp, Zeb1, Ipo4, Flywch2, Pitx1, Plcd3

Gene set: periventricular stratum of r6Co
